Gene set: regulation of g0 to g1 transition
Species: Homo sapiens
Database: Harmonizome dataset GO Biological Process Annotations 2015
Description: A cell cycle process that modulates the rate or extent of the transition from the G0 quiescent state to the G1 phase. (Gene Ontology, GO_0070316)
Link: http://amigo.geneontology.org/amigo/term/GO:0070316
Set type: biological process

Genes (7):
- MED1 (mediator complex subunit 1)
- RHNO1 (RAD9-HUS1-RAD1 interacting nuclear orphan 1)
- DAB2IP (DAB2 interacting protein)
- CCN2 (cellular communication network factor 2)
- ZNHIT1 (zinc finger HIT-type containing 1)
- FOXO4 (forkhead box O4)
- SOX15 (SRY-box transcription factor 15)
